# SERINE, D-

Organism: Homo sapiens
Source: DGIdb

Targets (6):
- GRIN2D (glutamate ionotropic receptor NMDA type subunit 2D): agonist; GuideToPharmacology
- GRIN2B (glutamate ionotropic receptor NMDA type subunit 2B): agonist; GuideToPharmacology
- GRIN2C (glutamate ionotropic receptor NMDA type subunit 2C): agonist; GuideToPharmacology
- GRIN1 (glutamate ionotropic receptor NMDA type subunit 1): agonist; GuideToPharmacology
- EHMT2 (euchromatic histone lysine methyltransferase 2): DTC
- GRIN2A (glutamate ionotropic receptor NMDA type subunit 2A): agonist; GuideToPharmacology
